# Acromicric dysplasia

Organism: Homo sapiens
Source: Orphanet rare diseases and associated genes

A rare bone dysplasia characterized by short stature, short hands and feet, mild facial dysmorphism, and characteristic X-ray abnormalities of the hands.

Associated genes (2):
- FBN1 (fibrillin 1): disease-causing germline mutation(s), PMID:21683322
- LTBP3 (latent transforming growth factor beta binding protein 3): disease-causing germline mutation(s), PMID:27068007

Identifier: ORPHA:969
Parent terms: is a Acromelic dysplasia
